Phalacrocorax capillatus: curated Gene Ontology annotations
Source: UniProt-GOA
Evidence codes: ISS sequence or structural similarity

sarcoplasm (cellular component, GO:0016528)
- MB (Myoglobin): located in, ISS

removal of superoxide radicals (biological process, GO:0019430)
- MB: involved in, ISS

nitrite reductase activity (molecular function, GO:0098809)
- MB: enables, ISS

oxygen carrier activity (molecular function, GO:0005344)
- MB: enables, ISS

peroxidase activity (molecular function, GO:0004601)
- MB: enables, ISS
